# 5'-3' DNA/RNA helicase activity

Organism: Rattus norvegicus
Source: Gene Ontology annotations
Aspect: molecular function
Evidence codes: IEA electronic annotation; ISO sequence orthology

Unwinding of a DNA/RNA duplex in the 5' to 3' direction, driven by ATP hydrolysis.

Genes annotated directly (3):
- Pif1 (PIF1 5'-to-3' DNA helicase): enables, IEA; ISO
- Setx (senataxin): enables, IEA; ISO
- Upf1 (UPF1, RNA helicase and ATPase): enables, IEA; ISO

Identifier: GO:0033678
Synonyms: 5' to 3' DNA/RNA helicase activity; ATP-dependent 5' to 3' DNA/RNA helicase activity; ATP-dependent 5'-3' DNA/RNA helicase activity
Parent terms: is a DNA/RNA helicase activity
